# mitotic recombination: decreased

Organism: Candida albicans SC5314
Source: Candida Genome Database phenotype annotations

Measures of the rate of recombination or total recombination observed during the mitotic cell cycle.

Genes whose perturbation gives this phenotype (3):
- RAD52 (recombinase): null, homozygous diploid, classical genetics, decreased homologous recombination PMID:15306020
- REC8: null, homozygous diploid, classical genetics, during concerted chromosome loss (CCL) in tetraploids PMID:31558727
- SPO11 (Spo11p): null, homozygous diploid, classical genetics, during concerted chromosome loss (CCL) in tetraploids PMID:31558727
